Gene list: Spinal nucleus of the trigeminal, oral part, caudal dorsomedial part
Species: Mus musculus
Database: Enrichr library Allen Brain Atlas
Set type: genes expressed above or below the brain average in a brain structure
Resource: http://www.brain-map.org/

Up-regulated or higher (301):
Lipt2, Dis3, Kctd10, Gne, Lpcat2, Kbtbd3, Fbxo5, Ppl, Khk, Sec31a, Med20, CST9L, Adam7, Mapkbp1, Pstk, Myh3, Thnsl1, Dusp22, Tas1r3, Serpine1, C11ORF73, Zmym1, Rad1, Herc6, Klf8,
Sall2, Traf1, Parp2, Smad6, Phospho1, Kcnrg, Gys1, Paip2b, Polm, Cc2d1b, Itga2, KIAA1919, ZNF449, Sgcd, Fdxr, Clcn6, Gpr183, Tent5d, Kcnmb1, Dhrs13, Pld1, Fes, Nkrf, Gmpr, Nsd1,
ZNF502, Hibch, ZNF398, Wtap, Star, Tigd3, C5ar1, C15ORF43, Prcp, Gpr157, Pex14, Itga9, Pigo, Fscn2, Sftpc, Cenpl, ZNF35, ZNF764, Smc6, Dgat1, Nr1h2, Tmem207, Vwa5b2, Cdc7, Pkp1,
Pcdhga3, KIAA0586, Pemt, Fermt3, Tssk3, Asxl2, Rxfp2, Dhtkd1, Eps8l1, Ipo8, Hdac8, Arid1a, Rpp14, Cdh23, Ttk, Chrm2, Gpsm1, Arl4c, Cldn14, Crygn, Utp6, Pmel, Adamts3, Dtx2, Ankrd16,
Fam120b, Drd5, Wdr59, Dnajc15, Lyz1, Atp1b3, Hat1, Tmem86b, Vwa2, Actbl2, Gpr107, Pfn3, Hdx, Krt13, Plcd4, Mutyh, Snip1, Lrrtm2, Gbx2, Tcirg1, Ino80d, Best2, M6pr, Kifc3, Arhgap19,
Cdx4, Nod1, Qtrt2, Abcc10, Bcas1, Trim72, Ppig, Trex2, Fam78b, Gpr141, Nol9, Galr1, Bcar1, Phox2b, Rarres1, Cd109, Sowahd, Fgd1, Rbak, Snrpd1, Evi2a, Mtpap, Prmt1, Vash2, Il7,
Fam171a2, Casp9, Zfp511, P2ry2, Bckdhb, Hjurp, Glud1, KIAA0430, Rtp1, Zc3hav1l, Dis3l, Saxo6, Clcn7, Eci2, Lipa, Mogs, Vsx1, Aoc2, Cd151, Hsdl1, Cep290, Zdhhc1, Tsks, Ulk1, LOC390937,
LOC101928761, Neurog3, Zfp128, Castor1, Pax8, Mat1a, B3galt5, Tsen15, Chd6, Ccdc117, Med4, Ehmt2, Rnaseh2a, Recql, Tpra1, Prop1, Tekt5, Fchsd2, Siglec1, Hmgxb4, Ube2v2, Mrm1, Kcnq4, C7ORF55, Hjv,
Cpvl, Bahcc1, Bud23, Adamts5, Hoxc10, Gart, Senp5, Ankrd9, LOC100129361, Syt3, C9ORF173, Mrps22, Tnni1, Cox11, Creb3l2, C5ORF47, Gucy2d, Scaper, Kctd8, Fbxo24, Prrx1, Gdf3, Epc1, Elmod2, Spdya,
Iqcb1, Fbxo7, Eya4, Comtd1, Ccdc68, Dok3, Naxe, Ccna2, Bpifc, Pstpip2, Fbln7, Dusp28, Tmem102, N4bp2, Smpdl3b, Gp6, Lsg1, Nek4, Glis2, Scrib, Top1mt, Gsc, Ooep, Kcnd1, Zfp629,
Slc7a7, Lsm3, Hspb2, Htra3, Nop14, Or13g1, Csnk1g2, Alms1, Tnk2, Spata9, Slc38a9, SIGLEC8, Tbc1d2, Agps, Fchsd1, Scrn2, Morn2, Ccr7, Orc1, C4ORF47, Birc3, Cdx2, Cpne1, Epc2, Ddx51,
Aspg, Paqr4, Bnc2, Kcnj13, Dcp2, C9ORF50, Rgp1, Sec14l4, Snx25, Sdf2, Irak1bp1, Prrg4, Scamp1, Mrps35, Zmat1, Six6, Tti2, Tmx3, Mphosph9, Wdr81, Parva, Bcl2, Blvra, Ubr1, Mrps2,
Eif4b

Down-regulated or lower (300):
Or14j1, Pcdhga6, Nt5dc3, Prrc1, Fancc, Ciao3, Cav3, Rfx6, Gfpt2, Scn7a, Cdc42ep2, Fgf3, Zdhhc23, Slc1a3, Cenpm, Rad51ap1, Gpr4, Pgk2, Lix1, Tent5b, Agr2, Micos10, Vkorc1, Foxg1, Ebi3,
Commd2, Actl7b, MRGPRX4, Rab5c, Eif4enif1, Stoml3, Zfp263, Wdpcp, Tmem220, Il13ra1, Rhoc, Zfp36, Lgsn, Cimip2b, Tfap2d, Tmem179b, Mtif2, Sytl4, Gpat2, Tmem45b, Garin1b, Agmo, Il34, Tmem171, Slc25a35,
Cldn4, Emcn, TAS2R16, Rcc1l, Rhoh, Id2, Lama4, Zfp28, C11ORF91, Lrrc3b, Ucp1, Bpifb4, Rnf169, Ufsp1, Sh3yl1, Slc26a11, Pard6g, Rnf2, Gstm1, Il17b, Pprc1, Tbc1d21, Mad2l1, Cbx2, Ormdl2,
Rcn3, Pla1a, C14ORF119, Serpinb11, Arr3, Farp2, Casp2, Pcdhga7, Acss1, Pcdha2, Mkrn1, Nck2, Pnliprp2, Txnrd2, Tmem168, Bpifa3, Aqr, Tpsg1, Polr3f, Cgref1, Lsm6, Smagp, Lrrc40, Cyp7b1, C8ORF76,
Plac1, Tcp11l2, Vwa3a, Prox1, Wiz, H13, Spn, Zc3h10, Exoc6, Syce1, Krcc1, Steap3, Acmsd, Ccl25, Zfp641, Dnase1l3, Unc5d, Smc1b, C2ORF73, Gpr132, C3ORF52, Apol6, Hsf2, Vps54, Gtf3a,
Nxph2, Fermt1, Slc1a5, Rassf1, Taf12, Cideb, Fbxo17, Tmem183a, Cdc42ep4, CXORF66, Ppp1r27, Adcy6, Gpx7, Popdc1, Kcne3, Fbxo4, Maob, Fndc8, Gsto2, Slc5a8, Nlrc5, Tmem204, Pgap1, Cdk20, Cldn6,
Epsti1, Catsperg2, Pck1, Mtmr10, Cnot6l, Alkbh7, Sult1c2, Myod1, Il7r, Dclre1b, Cdc6, Pudp, Or51i2, Cul7, Spata25, Uhrf1, Cldn18, Or51d1, Csta1, Ptgs2, Nfya, Plpp2, Poglut2, Trib3, Sap30bp,
Uqcrq, Atp11b, Anxa13, Cwf19l1, Entpd5, Lrrc36, Dmbt1, Gpr22, Adsl, Dcdc5, Alg9, Nod2, Tspan15, Syt9, Slc12a7, Casp7, C1ORF50, Dpep1, Tsga13, Gnpnat1, Fbp2, Psmb10, Icos, Npas2, Hook1,
Slc25a38, Aebp1, Tmem95, Utp23, Wipf1, Nupr1, Rin1, COMMD3-BMI1, Trim27, Zfp354a, Trpc3, Lysmd3, Zxdc, Tspan10, C16ORF78, Lsr, Taar9, Tinagl1, Smtnl2, Fxyd1, Hyal4, Fmo1, Wt1, Med7, Awat1,
Fer1l5, Myom3, Crybb2, Tlcd2, Rbm4b, Ttll4, Lzic, Emp3, Or2v2, Shisa2, Araf, Fam181b, Styxl2, Pcca, Mis12, Fblim1, Utp4, Kctd19, Mrgprg, Ugt2a2, Tnfsf4, Srpx2, Sack1c, Yipf5, Cntnap3,
C1qtnf3, Dgkg, Agr3, Lcn10, Nt5c2, Col8a1, C5ORF30, Ly6g6c, Lipc, Nemp1, Polr1g, Cxcl13, ADH1C, Lipg, Slc34a3, Smad2, Krt40, Fancl, Gda, Mcm3, Rbbp8, Dpep2, Ttll6, Mttp, Vps11,
Ntsr2, Foxf2, Nodal, Cyp17a1, Matn4, Cabyr, Setbp1, Ung, Gdpd4, Tapbpl, Selenov, F3, Lcn6, Tmem53, Slc44a5, Hoxa6, Bicdl2, Npff, Myo1e, Oplah, Klhdc8b, Cyb5r4, Crip1, Krt8, Or56a4
